GO term: ureteric bud morphogenesis
Species: Macaca mulatta
Database: Gene Ontology annotations
Description: The process in which the ureteric bud is generated and organized.
Identifier: GO:0060675
Parent terms: is a mesonephric tubule morphogenesis; part of ureteric bud development
Child terms with annotated genes: branching involved in ureteric bud morphogenesis (12); ureteric bud formation (3); ureteric bud elongation (2)
Aspect: biological process
Evidence codes: IEA electronic annotation

Genes annotated directly (2):
- HES1 (hes family bHLH transcription factor 1): involved in, IEA
- WNT11 (Wnt family member 11): involved in, IEA

Further genes annotated to more specific terms (16):
- SOX9 (SRY-box transcription factor 9)
- PAX2 (paired box 2)
- FOXD1 (forkhead box D1)
- BMP4 (bone morphogenetic protein 4)
- FGF1 (fibroblast growth factor 1)
- KIF26B (kinesin family member 26B)
- FGF2 (fibroblast growth factor 2)
- PKD2 (polycystin 2, transient receptor potential cation channel)
- GATA3 (GATA binding protein 3)
- LHX1 (LIM homeobox 1)
- GREM1 (gremlin 1, DAN family BMP antagonist)
- HS3ST3A1 (heparan sulfate-glucosamine 3-sulfotransferase 3A1)
- PAX8 (paired box 8)
- NOG (noggin)
- LOC114673061
- WT1 (WT1 transcription factor)
